Transcription factor: GLYR1 (glyoxylate reductase 1 homolog)
Species: Homo sapiens
Database: TransmiR v3, ChIP-seq

Level 1: binding at a predicted promoter (59):
hsa-mir-5047, hsa-mir-4441, hsa-mir-5703, hsa-mir-340, hsa-mir-1302-10, hsa-mir-3913-1, hsa-mir-422a, hsa-mir-4633, hsa-mir-3128, hsa-mir-153-1, hsa-mir-6728, hsa-mir-564, hsa-mir-5704, hsa-let-7i, hsa-mir-617, hsa-mir-4737, hsa-mir-4440, hsa-mir-6501, hsa-mir-626, hsa-mir-4477a, hsa-mir-3912, hsa-mir-551b, hsa-mir-4757, hsa-mir-4728, hsa-mir-7161,
hsa-mir-12136, hsa-mir-4660, hsa-mir-12122, hsa-mir-197, hsa-mir-6859-2, hsa-mir-548f-3, hsa-mir-8075, hsa-mir-3921, hsa-mir-618, hsa-mir-1302-3, hsa-mir-2467, hsa-mir-3648-2, hsa-mir-3908, hsa-mir-1184-1, hsa-mir-1227, hsa-mir-10393, hsa-mir-4793, hsa-mir-4520-2, hsa-mir-5696, hsa-mir-486-1, hsa-mir-4751, hsa-mir-4256, hsa-mir-1301, hsa-mir-26a-1, hsa-mir-4659a,
hsa-mir-6752, hsa-mir-3064, hsa-mir-10396a, hsa-mir-6789, hsa-mir-1289-1, hsa-mir-335, hsa-mir-3913-2, hsa-mir-8055, hsa-mir-7-3

Level 2: binding at a promoter supported by high-throughput data (108):
- hsa-mir-1226
- hsa-mir-1253
- hsa-mir-1278
- hsa-mir-1291
- hsa-mir-1292
- hsa-mir-1296
- hsa-mir-1302-4
- hsa-mir-1307
- hsa-mir-1539
- hsa-mir-1825
- hsa-mir-1914
- hsa-mir-2110
- hsa-mir-2277
- hsa-mir-2909
- hsa-mir-30b
- hsa-mir-30d
- hsa-mir-3115
- hsa-mir-3121
- hsa-mir-3130-2
- hsa-mir-3136
- hsa-mir-3150a
- hsa-mir-3179-1
- hsa-mir-3179-4
- hsa-mir-3192
- hsa-mir-320a
- hsa-mir-3614
- hsa-mir-3651
- hsa-mir-3662
- hsa-mir-3680-1
- hsa-mir-3936
- hsa-mir-3939
- hsa-mir-4263
- hsa-mir-4315-1
- hsa-mir-4315-2
- hsa-mir-4422
- hsa-mir-4434
- hsa-mir-4438
- hsa-mir-4448
- hsa-mir-4461
- hsa-mir-4470
- hsa-mir-4485
- hsa-mir-4503
- hsa-mir-4504
- hsa-mir-4512
- hsa-mir-4515
- hsa-mir-4642
- hsa-mir-4644
- hsa-mir-4720
- hsa-mir-4721
- hsa-mir-4727
- hsa-mir-4744
- hsa-mir-4771-2
- hsa-mir-4774
- hsa-mir-4782
- hsa-mir-4786
- hsa-mir-4804
- hsa-mir-491
- hsa-mir-499a
- hsa-mir-5000
- hsa-mir-5001
- hsa-mir-5006
- hsa-mir-5009
- hsa-mir-5089
- hsa-mir-5091
- hsa-mir-5094
- hsa-mir-544b
- hsa-mir-550a-1
- hsa-mir-550a-2
- hsa-mir-554
- hsa-mir-558
- hsa-mir-5582
- hsa-mir-5588
- hsa-mir-562
- hsa-mir-567
- hsa-mir-578
- hsa-mir-579
- hsa-mir-586
- hsa-mir-591
- hsa-mir-6070
- hsa-mir-6079
- hsa-mir-609
- hsa-mir-6125
- hsa-mir-625
- hsa-mir-630
- hsa-mir-632
- hsa-mir-636
- hsa-mir-640
- hsa-mir-644a
- hsa-mir-647
- hsa-mir-6512
- hsa-mir-6514
- hsa-mir-6516
- hsa-mir-664a
- hsa-mir-6723
- hsa-mir-6741
- hsa-mir-6781
- hsa-mir-6812
- hsa-mir-6837
- hsa-mir-6844
- hsa-mir-6859-3
- hsa-mir-6862-1
- hsa-mir-6862-2
- hsa-mir-6866
- hsa-mir-7110
- hsa-mir-7111
- hsa-mir-762
- hsa-mir-877
- hsa-mir-933
